# Primary hyperoxaluria type 3

Organism: Homo sapiens
Source: Enrichr library Rare Diseases AutoRIF ARCHS4 Predictions
Set type: genes associated with a disease
Resource: https://amp.pharm.mssm.edu/geneshot/

Genes (200):
ALDH4A1, PGLYRP2, NR1H4, F7, CYP2E1, HPR, UGT1A3, UGT2B4, HNF4A, F12, SELENOP, ANG, C2, ITIH1, ITIH4, PLGLB2, SLC38A3, ADH1C, CPN1, ORM2, SERPINA4, HAO2, INHBC, RP5-966M1.6, UROC1,
F2, SAA4, CYP4A11, GLTPD2, C8A, RBP5, ARG1, FCN2, MST1, NAT2, BAAT, G6PC1, ACSM2B, CFHR4, ENTPD5, MAT1A, UGT1A9, FGB, CYP2C8, PAH, RBP4, MASP2, CFHR3, TMPRSS6, CFHR2,
SHMT1, CFB, ADH4, UGT2B15, ACOX2, AFM, VTN, ALB, GJB1, HABP2, SLC39A14, HGD, ASGR2, HPN, GLYAT, C3, ANGPTL3, CYP4A22, ACSM2A, CYP4F2, MLXIPL, AMBP, TM4SF5, MBL2, HGFAC,
AGXT, HSD17B6, SERPINF2, SLC22A1, APOA5, OTC, ACSM5, GCGR, GPT, ABCG5, TAT, SERPINA1, GCKR, PLA2G12B, TF, AOX1, SLC25A47, AMDHD1, POR, FGG, GBP7, FMO5, SERPINA11, KHK, HAO1,
GYS2, ADH1A, PON1, APOC2, FETUB, F13B, ABCB11, EHHADH, SLC2A2, F5, TDO2, RGN, BHMT, SLC10A1, ABCC6, APOC3, KNG1, C3P1, GNMT, SDS, A1BG, BHMT2, AADAC, PIPOX, APOC4,
HRG, DMGDH, CFHR5, ASGR1, APOF, FTCD, SLCO1B1, HP, AGXT2, UGT2B10, AKR1C4, TMEM176A, ITIH2, CYP2B6, A1CF, PRODH2, PROC, SLC22A10, CYP8B1, C6, SARDH, CYP2A6, SERPINC1, SEC16B, FMO3,
MTND4P20, ADH6, SLC22A7, CYP2C9, LPA, C4B, FGL1, C5, PCK2, MST1P2, ABCB4, CPB2, C4A, PCK1, DPYS, C8B, GLYATL1, RP4-608O15.3, APOH, SERPINA7, ASL, TFR2, APOM, ITIH3, GLYCTK,
PLG, APOC4-APOC2, C9, HPX, SERPINA10, CFHR1, FGA, C4BPA, SLC28A1, ABCG8, APCS, HPD, UGT2B7, APOC1, F11, UGT1A4, TMEM82, CYP2C18, ACOT12, NR1I2, F9, SERPIND1, IGFALS, ORM1, CYP2D6
